WAY-299249
Homo sapiens, Probes & Drugs

Targets (9):
- ALDH1A1 (aldehyde dehydrogenase 1 family member A1): biochemical pActivity 4.35
- HPGD (15-hydroxyprostaglandin dehydrogenase): biochemical pActivity 4.6
- KDM4E (lysine demethylase 4E): biochemical pActivity 4.55
- KMT2A (lysine methyltransferase 2A): biochemical pActivity 4.88
- MAPT (microtubule associated protein tau): biochemical pActivity 4.82
- MCL1 (MCL1 apoptosis regulator, BCL2 family member): biochemical pActivity 5.28
- MEN1 (menin 1): biochemical pActivity 4.88
- POLB (DNA polymerase beta): biochemical pActivity 4.1
- RORC (RAR related orphan receptor C): biochemical pActivity 4.65
